# (R,S)-4-hydroxy-2-oxoglutarate aldolase activity

Organism: Canis lupus familiaris
Source: Gene Ontology annotations
Aspect: molecular function
Evidence codes: IBA biological aspect of ancestor; IEA electronic annotation

Catalysis of the reaction: 4-hydroxy-2-oxoglutarate = pyruvate + glyoxylate. Can act on both the (4R) and the (4S) enantiomers of 4-hydroxy-2-oxoglutarate.

Genes annotated directly (1):
- HOGA1 (4-hydroxy-2-oxoglutarate aldolase 1): enables, IEA; IBA

Identifier: GO:0008700
Synonyms: 2-keto-4-hydroxyglutarate aldolase activity
Parent terms: is a oxo-acid-lyase activity
